Organism: Rattus norvegicus
Source: Gene Ontology annotations
Aspect: biological process
Evidence codes: ISO sequence orthology

Genes annotated directly (3):
- Il17a (interleukin 17A): involved in, ISO
- Jam3 (junctional adhesion molecule 3): involved in, ISO
- Sirpa (signal-regulatory protein alpha): involved in, ISO

Further genes annotated to more specific terms (81):
- Ccr3 (C-C motif chemokine receptor 3)
- Cxadr (CXADR cell adhesion molecule)
- Gp2 (glycoprotein 2)
- Pde4d (phosphodiesterase 4D)
- Pikfyve (phosphoinositide kinase, FYVE-type zinc finger containing)
- Itga9 (integrin subunit alpha 9)
- Pla2g1b (phospholipase A2 group IB)
- S100a8 (S100 calcium binding protein A8)
- Cxcl13 (C-X-C motif chemokine ligand 13)
- C5ar1 (complement C5a receptor 1)
- Ccl4 (C-C motif chemokine ligand 4)
- Emp2 (epithelial membrane protein 2)
- Il17rc (interleukin 17 receptor C)
- Cxcl17 (C-X-C motif chemokine ligand 17)
- Ccl7 (C-C motif chemokine ligand 7)
- Ppial4d (peptidylprolyl isomerase A (cyclophilin A)-like 4D)
- Ccl12 (C-C motif chemokine ligand 12)
- Irak4 (interleukin-1 receptor-associated kinase 4)
- Umod (uromodulin)
- Ccl5 (C-C motif chemokine ligand 5)
- Cxcl6 (C-X-C motif chemokine ligand 6)
- Fcer1g (Fc epsilon receptor Ig)
- Srp54a (signal recognition particle 54A)
- Fcgr2a (Fc gamma receptor 2A)
- Itgb2 (integrin subunit beta 2)
- Pecam1 (platelet and endothelial cell adhesion molecule 1)
- Cklf (chemokine-like factor)
- Cxcl9 (C-X-C motif chemokine ligand 9)
- Cxcr2 (C-X-C motif chemokine receptor 2)
- Prtn3 (proteinase 3)
- Csf3r (colony stimulating factor 3 receptor)
- Vav3 (vav guanine nucleotide exchange factor 3)
- Mcoln2 (mucolipin TRP cation channel 2)
- Ifng (interferon gamma)
- Vav1 (vav guanine nucleotide exchange factor 1)
- Cxcr1 (C-X-C motif chemokine receptor 1)
- LOC134481532 (low affinity immunoglobulin gamma Fc region receptor III)
- Itgam (integrin subunit alpha M)
- Prex1 (phosphatidylinositol-3,4,5-trisphosphate-dependent Rac exchange factor 1)
- Pik3ca (phosphatidylinositol-4,5-bisphosphate 3-kinase, catalytic subunit alpha)
- Trem3 (triggering receptor expressed on myeloid cells 3)
- Jaml (junction adhesion molecule like)
- Gpr35 (G protein-coupled receptor 35)
- Ppib (peptidylprolyl isomerase B)
- Edn3 (endothelin 3)
- Trem1 (triggering receptor expressed on myeloid cells 1)
- Tgfb2 (transforming growth factor, beta 2)
- Edn2 (endothelin 2)
- Cxcl3 (C-X-C motif chemokine ligand 3)
- Wdr1 (WD repeat domain 1)
- Il1b (interleukin 1 beta)
- Cx3cl1 (C-X3-C motif chemokine ligand 1)
- Gbf1 (golgi brefeldin A resistant guanine nucleotide exchange factor 1)
- S100a9 (S100 calcium binding protein A9)
- Dapk2 (death-associated protein kinase 2)
- Itga1 (integrin subunit alpha 1)
- Syk (spleen associated tyrosine kinase)
- Epx (eosinophil peroxidase)
- Ccl1 (C-C motif chemokine ligand 1)
- Ccl2 (C-C motif chemokine ligand 2)
- Pf4 (platelet factor 4)
- Prkca (protein kinase C, alpha)
- Lgals3 (galectin 3)
- Scg2 (secretogranin II)
- Ppia (peptidylprolyl isomerase A)
- Cxcl2 (C-X-C motif chemokine ligand 2)
- Dpep1 (dipeptidase 1)
- Spp1 (secreted phosphoprotein 1)
- Il17ra (interleukin 17 receptor A)
- Bsg (basigin)
- Cxcl1 (C-X-C motif chemokine ligand 1)
- Vegfa (vascular endothelial growth factor A)
- Jagn1 (jagunal vesicle mediated transporter 1)
- Cxcl10 (C-X-C motif chemokine ligand 10)
- Ccl3 (C-C motif chemokine ligand 3)
- Anxa1 (annexin A1)
- Fam3d (FAM3 metabolism regulating signaling molecule D)
- Ccl24 (C-C motif chemokine ligand 24)
- Ccl11 (C-C motif chemokine ligand 11)
- Pde4b (phosphodiesterase 4B)
- Cd177 (CD177 molecule)

GO term: granulocyte migration
The movement of a granulocyte within or between different tissues and organs of the body.
Identifier: GO:0097530
Parent terms: is a myeloid leukocyte migration
Child terms with annotated genes: granulocyte chemotaxis (68); eosinophil migration (14); neutrophil migration (67)
